NEURL1 (Homo sapiens): relations recorded in curated interaction databases

NEURL1 interacts with APBB1 (BioGRID) [PMID 26276215]; ARFIP2 (BioGRID) [PMID 26344197]; BRWD3 (BioGRID) [PMID 31753913]; CKAP4 (IntAct/BioGRID) [PMID 30021884]; ELAVL1 (BioGRID) [PMID 19322201]; GSS (BioGRID) [PMID 26276215]; JAG1 (BioGRID) [PMID 18077452]; MKRN2 (BioGRID) [PMID 32460013]; PDE9A (BioGRID) [PMID 31068605]; RIGI (BioGRID) [PMID 32513696]; SFN (IntAct) [PMID 36931259]; UBE2D1 (BioGRID) [PMID 18077452]; UBE2H (IntAct/BioGRID) [PMID 19690564]; UBE2N (IntAct/BioGRID) [PMID 19690564]; YWHAE (IntAct) [PMID 36931259].